Relations of Homo sapiens MYSM1 in curated interaction databases, through Pathway Commons

MYSM1 interacts with ACTBL2 (BioGRID) [PMID 32466590]; AR (BioGRID) [PMID 31761786]; AURKA (BioGRID) [PMID 33669244]; BRAT1 (BioGRID) [PMID 32466590]; CBX3 (BioGRID) [PMID 34079125]; CDK8 (IntAct/BioGRID) [PMID 29568061]; CENPA (BioGRID) [PMID 34079125]; DHX40 (BioGRID) [PMID 34079125]; DICER1 (BioGRID) [PMID 24778252]; EEF1A1 (BioGRID) [PMID 17707232]; H2AC20 (BioGRID) [PMID 17707232, 21245042]; H2AC4 (BioGRID) [PMID 32466590]; H2AC8 (BioGRID) [PMID 32466590]; H2AX (BioGRID) [PMID 32466590]; H2BC10 (BioGRID) [PMID 34079125]; H2BC4 (BioGRID) [PMID 34079125]; H2BC6 (BioGRID) [PMID 34079125]; H2BC7 (BioGRID) [PMID 34079125]; H2BC8 (BioGRID) [PMID 34079125]; H3-3A (BioGRID) [PMID 36089195]; H3-3B (BioGRID) [PMID 36089195]; H3C1 (IntAct/BioGRID) [PMID 29568061, 36089195]; H3C10 (IntAct/BioGRID) [PMID 29568061, 36089195]; H3C11 (IntAct/BioGRID) [PMID 29568061, 36089195]; H3C12 (IntAct/BioGRID) [PMID 29568061, 36089195].
MYSM1 interacts with H3C2 (IntAct/BioGRID) [PMID 29568061, 36089195]; H3C3 (IntAct/BioGRID) [PMID 29568061, 36089195]; H3C4 (IntAct/BioGRID) [PMID 29568061, 36089195]; H3C6 (IntAct/BioGRID) [PMID 29568061, 36089195]; H3C7 (IntAct/BioGRID) [PMID 29568061, 36089195]; H3C8 (IntAct/BioGRID) [PMID 29568061, 36089195]; HELLS (BioGRID) [PMID 32466590]; HNRNPH1 (BioGRID) [PMID 17707232]; HSP90AB2P (BioGRID) [PMID 32466590]; HSPA1A (BioGRID) [PMID 17707232]; HSPA1B (BioGRID) [PMID 17707232]; HSPA7 (BioGRID) [PMID 17707232]; IPO4 (BioGRID) [PMID 32466590]; KAT2B (BioGRID) [PMID 17707232]; KIF11 (BioGRID) [PMID 17707232]; LMNA (IntAct/BioGRID) [PMID 29568061]; MACROH2A1 (BioGRID) [PMID 32466590]; MCMBP (BioGRID) [PMID 32466590]; MPP7 (IntAct/BioGRID) [PMID 32296183]; NUP43 (BioGRID) [PMID 37689310]; NUP50 (BioGRID) [PMID 34079125]; PARP1 (BioGRID) [PMID 34079125]; PCNA (BioGRID) [PMID 32466590]; PPIB (BioGRID) [PMID 32466590]; PRMT5 (BioGRID) [PMID 17707232].
MYSM1 interacts with RBM10 (BioGRID) [PMID 17707232]; RFC4 (BioGRID) [PMID 32466590]; RFC5 (BioGRID) [PMID 32466590]; RPS6 (BioGRID) [PMID 34079125]; SNRNP40 (BioGRID) [PMID 37689310]; STING1 (BioGRID) [PMID 33086059]; STK38 (BioGRID) [PMID 17707232]; TCEAL9 (BioGRID) [PMID 33961781]; TERF2IP (BioGRID) [PMID 34079125]; TK1 (BioGRID) [PMID 32466590]; TUBB1 (BioGRID) [PMID 17707232]; UBC (BioGRID) [PMID 17707232]; UBTF (BioGRID) [PMID 32466590]; WDR77 (BioGRID) [PMID 17707232]; ZNF330 (BioGRID) [PMID 34079125].
MYSM1 is in a complex with KAT2B (CORUM) [PMID 17707232]; KIF11 (CORUM) [PMID 17707232].